# androst-4-ene-3,17-dione biosynthetic process

Organism: Mus musculus
Source: Gene Ontology annotations
Aspect: biological process
Evidence codes: IMP mutant phenotype

The chemical reactions and pathways resulting in the formation of androst-4-ene-3,17-dione.

Genes annotated directly (1):
- Inhba (inhibin beta-A): acts upstream of or within, IMP PMID:32954300

Identifier: GO:1903449
Synonyms: androst-4-ene-3,17-dione anabolism; androst-4-ene-3,17-dione biosynthesis; androst-4-ene-3,17-dione formation; androst-4-ene-3,17-dione synthesis; androstenedione biosynthetic process
Parent terms: is a steroid biosynthetic process; is a ketone biosynthetic process; is a olefinic compound biosynthetic process
